Organism: Homo sapiens
Source: Enrichr library PFOCR Pathways 2023
Set type: genes read from a pathway figure of a published paper
Resource: https://pfocr.wikipathways.org/

Genes (9):
- BMPR2 (bone morphogenetic protein receptor type 2)
- NLK (nemo like kinase)
- SKI (SKI proto-oncogene)
- SMAD1 (SMAD family member 1)
- SMAD4 (SMAD family member 4)
- SMAD5 (SMAD family member 5)
- SMAD6 (SMAD family member 6)
- SMAD7 (SMAD family member 7)
- XIAP (X-linked inhibitor of apoptosis)

Gene list: PMC2924553 F1
Study: PMC2924553
